Disease: Isolated Microphthalmia with Coloboma 6
Species: Rattus norvegicus
Database: Rat Genome Database disease ontology annotations
Identifier: DOID:9001685
Synonyms: MCOPCB6
Parent terms: is a Isolated Microphthalmia with Coloboma
Evidence codes: ISO sequence orthology

Genes annotated directly (2):
- Gdf6 (growth differentiation factor 6): ISO from OMIM; ISO from ClinVar PMID:18425797
- Gdf3 (growth differentiation factor 3): ISO from OMIM; ISO from ClinVar PMID:25741868
